# congenital myopathy 1A

Organism: Homo sapiens
Source: DISEASES (Jensen lab), knowledge channel; confidence from 1 to 5

A congenital myopathy that is characterized by muscle weakness primarily affecting the proximal muscles of the lower limbs beginning in infancy or early childhood, although later onset of symptoms has been reported and that has material basis in heterozygous mutation in the ryanodine receptor-1 gene (RYR1) on chromosome 19q13. Heterozygous mutation in the RYR1 gene also causes susceptibility to malignant hyperthermia-1 (MHS1), patients with CMYP1A are at risk for MHS. Biallelic mutations in the RYR1 gene cause autosomal recessive CMYP1B, which shows overlapping features, but is typically more severe.

Genes annotated directly (1):
- RYR1 (ryanodine receptor 1): confidence 5, MedlinePlus

Identifier: DOID:3529
Synonyms: autosomal dominant congenital myopathy 1A; CCD; CCO; central core disease; central core disease of muscle; central core diseases
Parent terms: is a autosomal dominant disease; is a autosomal recessive disease; is a congenital myopathy
